# positive regulation of collagen biosynthetic process

Organism: Gallus gallus
Source: Gene Ontology annotations
Aspect: biological process
Evidence codes: IEA electronic annotation; IMP mutant phenotype; ISS sequence or structural similarity

Any process that activates or increases the frequency, rate or extent of the chemical reactions and pathways resulting in the formation of collagen, any of a group of fibrous proteins of very high tensile strength that form the main component of connective tissue in animals.

Genes annotated directly (2):
- TGFB3 (transforming growth factor beta 3): involved in, IEA; ISS
- SOX9 (SRY-box 9): involved in, IMP (occurs in dermomyotome) PMID:10340758

Genes annotated directly: involved in, IEA (6):
- BMP4 (bone morphogenetic protein 4)
- CREB3L1 (cAMP responsive element binding protein 3 like 1)
- LARP6 (La ribonucleoprotein 6, translational regulator)
- SERPINF2 (serpin family F member 2)
- SUCO (SUN domain containing ossification factor)
- VIM (vimentin)

Identifier: GO:0032967
Synonyms: positive regulation of collagen anabolism; positive regulation of collagen biosynthesis; positive regulation of collagen formation; positive regulation of collagen synthesis
Parent terms: is a positive regulation of biosynthetic process; is a positive regulation of collagen metabolic process; is a regulation of collagen biosynthetic process
Regulates: positively regulates collagen biosynthetic process
